Organism: Homo sapiens
Source: ChEA3 tissue library, retina
Content: genes co-expressed with the factor in samples of this tissue

Co-expressed genes (300):
TTC17, PHYKPL, ZBTB48, STAG3L1, GS1-124K5.10, FAM229A, WDR5, FMNL2, TMEM42, ARPC4-TTLL3, EEF1G, NFRKB, ANKS6, C1orf174, ZNF316, PMS2P1, METAP1D, HMGN4, NUTM2D, DPH7, MSTO2P, EIF2D, ZNF496, CDK9, MST1,
DXO, ERCC3, VAV2, RPL7A, AGAP6, ALX3, ZNF517, SLC9A3, MAD2L2, CICP14, ZC3HC1, STAG3L5P, CYB561D1, ZNF740, FKBP15, FAM24B, MUTYH, NBPF15, RING1, PIGG, WDR70, RP11-453E17.3, RCC2, AC008810.1, AL135745.1,
CC2D1B, CASP9, GLYCTK, VHL, BTN2A1, RPS8, NUTM2A, MSTO1, NUDT13, TTLL3, BTF3L4P2, MED20, GBA1LP, TRIT1, CPSF4, NUTM2B, FBXW8, AP4M1, MTHFSD, CLDN15, HDAC3, DDX31, ZSCAN25, NBPF8, ZNF239,
NBPF11, ATPSCKMT, PRMT5, METTL27, TIRAP, STAMBP, CEPT1, ELP6, AC093838.4, CDCA7L, RAF1, TSSK5P, WDR53, NAT10, AGER, CCNL2, NRBP2, AMMECR1L, ZFP69B, BYSL, RPS3, RPIA, DAGLB, TRIM11, RP4-800G7.3,
TATDN2, BUD13, TRIM27, GIGYF1, ZFP69, IQCC, IMPDH2, VARS2, LURAP1L, ZNF593, BRD9, POLR3C, WTAP, RP11-574K11.31, HDAC1, EXOC3, WHR1, ADAMTS13, INTS11, AC004980.7, GUSB, CYREN, DPH2, CFAP157, STIMATE,
ATXN7L1, MTG1, RBP5, TWNK, RP4-682C21.2, TAS2R5, NARS2, HARS2, RP4-800G7.2, MTARC2, ZNF212, ZKSCAN4, ATRIP, CCDC17, ZNF202, CCDC74B, TMEM123, WDR6, RHOF, HMGXB3, TTC9C, TRIM74, SDHAP2, CATSPERH, CDK11A,
RP11-288H12.3, MRPL16, ATXN7L2, ADCY6, RBM19, ASLP1, ACADVL, PPM1M, PGGHG, DPAGT1, PHF13, TTC4, IMMP2L, CIMIP2B, TTC31, DNAJC14, ANAPC5, RAB42, PRKRIP1, PABPC1L, ARMH1, TOP1MT, CEP72, ANKRD50, RUFY1,
MOB3C, MAF1, KLF11, IRF5, RP11-793H13.10, AC240274.1, ANKRD28, CHMP7, TOR1B, EIF3H, KHNYN, ZNF815P, RBM4, RP11-763B22.3, GFOD3P, FAM186B, WDR91, SNAPC4, MC1R, CCHCR1, EIF2B1, TRAIP, METTL17, AC004893.10, TMX2P1,
RYK, RPE, MEN1, CYP2R1, PTPRF, TMEM140, PPOX, ENTR1, GLI4, RNF32, AHSA2P, FXR1, GOLPH3, CALM2P2, SLFNL1, RANBP10, IL18BP, NSUN2, FAM53C, TAFAZZIN, INTS3, ACTR8, SEPTIN14P19, PLEKHG5, RPL10A,
RP11-864I4.1, RP5-966M1.6, POLR1B, FIGNL1, USP48, RBM15B, CLP1, TAS2R6P, XBP1P1, AGAP9, TMEM234, AC006014.8, NUTM2G, TSSK4, GTF2H4, ZNF691, CUZD1, CTDSP2, RPL11, KDM4A, RACK1, TMEM80, ADCY7, CPSF1, AC068134.10,
MKNK1, FGFR4, EEF1A1, STK36, MAGOH, TRMT61B, BRPF1, JRK, LPIN3, ICE1, PUS10, TMEM218, NBPF25P, RPS15AP6, PRPF19, FASTKD3, ACAD9, TBC1D3B, RP11-250H24.2, CTPS1, CNOT11, FCF1P2, SLC50A1, GNL3LP1, ZNF696,
GTPBP2, TBC1D10C, TRIM17, PILRB, SAXO4, SLC35D2, C8orf33, GANAB, RPL30, NIT1, LRRC42, LBX2, ZNF354A, TYSND1, SMKR1, RP11-474D14.2, EIF2AK1, RAD9A, RP11-22B23.1, KIF7, WDSUB1, RP11-495P10.10, POMT1, SPDYE17, TIMCC

Transcription factor: ZNF783 (zinc finger protein 783)
